bacterium
Homo sapiens, Harmonizome dataset GeneRIF Biological Term Annotations

Set type: biological term
Association: gene-biological term associations from literature-supported statements describing functions of genes
Measurement: association by literature curation

Genes (23):
- SIRT2 (sirtuin 2)
- MUC1 (mucin 1, cell surface associated)
- NCR2 (natural cytotoxicity triggering receptor 2)
- PLG (plasminogen)
- TNF (tumor necrosis factor)
- TLR5 (toll like receptor 5)
- BPIFA1 (BPI fold containing family A member 1)
- CCL20 (C-C motif chemokine ligand 20)
- ZG16B (zymogen granule protein 16B)
- TP53 (tumor protein p53)
- H3-4 (H3.4 histone, cluster member)
- LTF (lactotransferrin)
- MLH1 (mutL homolog 1)
- TLR7 (toll like receptor 7)
- MARCO (macrophage receptor with collagenous structure)
- TLR2 (toll like receptor 2)
- SERPING1 (serpin family G member 1)
- LCK (LCK proto-oncogene, Src family tyrosine kinase)
- TLR9 (toll like receptor 9)
- TLR4 (toll like receptor 4)
- NFKB1 (nuclear factor kappa B subunit 1)
- MSH2 (mutS homolog 2)
- CD209 (CD209 molecule)
